Gene list: xray
Species: Homo sapiens
Database: Harmonizome dataset GeneRIF Biological Term Annotations
Set type: biological term
Association: gene-biological term associations from literature-supported statements describing functions of genes
Measurement: association by literature curation

Genes (379):
ABCB1, ABL1, ACE, ACLY, ADAMTS13, ADIPOQ, ADORA1, ADPRH, ADSL, AGMAT, AGXT, AKR1B1, AKR1C3, ALDH2, ALKBH2, ALOX12B, ALOX5AP, ALPL, AMBP, AMT, APCS, APEX1, APIP, APOA1, APOA4,
APOBEC3G, APOE, APOH, APP, AQP1, AR, ARG1, ARL13B, ASMT, ATG4B, ATOX1, ATP7B, AURKA, AZGP1, B2M, BACE1, BCAM, BCHE, BEST1, BHMT, BPGM, BRAF, BRCA1, BRD4, BRI3,
BRIP1, C3, CA1, CA2, CA3, CAD, CALB1, CAMP, CARD11, CASP1, CASP2, CCL20, CCNDBP1, CCNE1, CD14, CD207, CD55, CDC25C, CDK1, CENPE, CFB, CFH, CFTR, CGA, CHEK2,
CHRM2, CISD1, CKB, CLEC1B, COX17, COX17P1, CP, CR2, CRAT, CRB2, CRP, CSF1R, CSF3R, CSTA, CSTB, CTNNB1, CXCL12, CYB5B, CYGB, CYP17A1, CYP1B1, CYP2A13, CYP3A4, DCX, DHX36,
DHX8, DMPK, DNM1L, EGFR, EIF4E, EIF4G1, EIF4G2, ELANE, ELAVL1, ELN, ENG, ENGASE, ENPP2, EPHB1, ERAP2, ERBB2, ERCC2, EXOSC10, EZH2, F2, FAF1, FAHD2A, FARS2, FBXO5, FCGRT,
FCN1, FCN2, FCN3, FDFT1, FGF1, FGF12, FLNB, FOLH1, FOLH1B, FSHB, FTL, FURIN, FXN, FYN, GABARAP, GAPDH, GBA1, GCNT1, GFER, GGA1, GHR, GHRL, GLIPR1, GNAI3, GOPC,
GRB7, GSKIP, GSN, GSTA1, GTF2A1, H3C15, HBA2, HBE1, HEXA, HEXB, HINT2, HLA-A, HLA-B, HMBS, HNF1A, HNF4A, HNF4G, HNRNPK, HPBP, HPGDS, HRAS, HSPA1A, HTT, ICAM1, ID2,
ID3, IDO1, IDUA, IGF1R, IGF2, IGFBP1, IGKV2-26, IL1B, IL22RA2, IL6R, INS, ISL1, ITGA1, ITGB2, KCNA3, KCNIP1, KCNMA1, KDM4A, KDM4C, KDM4D, KEAP1, KEL, KLK3, KLK6, KLK7,
KLKB1, LCK, LCMT1, LCN1, LDB1, LECT2, LGALS1, LHX3, LIG4, LMAN1, LMNA, LMO2, LTC4S, LTF, LYNX1, LYZ, MAP2K1, MAP2K2, MAP2K4, MAP2K6, MAPK1, MAPK14, MARK2, MASP2, MAX,
MIF, MIP, MIR125B1, MIR34A, MLKL, MME, MMP8, MMP9, MORF4L1, MXD1, MYBPC3, NBN, NCBP1, NCF1C, NDEL1, NEB, NECTIN2, NEDD8, NEDD9, NEK2, NEU2, NFKB2, NGB, NHEJ1, NKX2-5,
NLRP3, NME1, NMNAT1, NMRAL1, NOTCH2, NR1H2, NR3C2, NT5E, NUDT1, OBSCN, OGG1, OLR1, PAPSS1, PAX6, PCBP1, PCNA, PCOLCE, PDCL2, PDE2A, PDIA2, PEX14, PEX5, PGR, PIK3R2, PIR,
PKM, PLEK, PLSCR1, POLB, POLD2, POLD3, POLH, POLRMT, POR, POU6F1, PPARG, PPIA, PROC, PRSS3, PSMD10, PSPH, PTBP1, PTPN11, PTPN13, PYDC1, QPCT, RAB2A, RAB6C, RAD23A, RAP1B,
RBP2, RBP4, REN, RGS5, RHCG, RHO, RIDA, RNGTT, RPA1, RPL7A, RRM1, RRM2B, S100A2, S100A4, S100B, S1PR1, SAT1, SCLY, SENP1, SENP8, SERPINB5, SIGLEC7, SMURF2, SNCA, SNX9,
SOD1, SPAST, STAT1, STAT5A, STS, SULT1A1, SULT1A3, SUMF2, SUMO2, SUMO3, SYK, SYT16, TAGLN, TAP1, TARBP2, TBP, TCEA1, TERF1, TERF2, TFAM, TFPI2, TGFBI, TGM3, THRA, THRB,
TNNC1, TNNI3, TNNT2, TOP1, TP53, TP53BP1, TPH1, TRB, TRIO, TSG101, TTBK1, TTN, TTR, UBA3, UBE2E1, UCHL1, UFC1, VCP, VDAC1, VEGFA, VIM, VWF, WDR5, WT1, XIAP,
XPO1, XRCC1, XRCC3, XRCC4
